Organism: Homo sapiens
Source: Enrichr library Rare Diseases GeneRIF ARCHS4 Predictions
Set type: genes associated with a disease
Resource: https://www.ncbi.nlm.nih.gov/gene/about-generif

Genes (200):
A1CF, A2M, AADAC, ABCB4, ABCC6, ABCG5, ABCG8, ACOT12, ACOX2, ACSM2A, ACSM2B, ACSM5, ADH1A, ADH1B, ADH1C, ADH4, ADH6, AFM, AGT, AGXT, AGXT2, AHSG, AKR1C4, ALB, ALDH4A1,
AMBP, AMDHD1, ANG, ANGPTL3, AOX1, APCS, APOA2, APOA5, APOC1, APOC2, APOC3, APOC4, APOC4-APOC2, APOF, APOH, APOM, ARG1, ASGR1, ASGR2, BAAT, BHMT, BHMT2, C1S, C2, C2orf72,
C3, C3P1, C4A, C4B, C4BPA, C5, C6, C8A, C8B, C9, CES1, CFB, CFH, CFHR1, CFHR2, CFHR3, CFHR5, CFI, CP, CPB2, CPN1, CRYAA, CYP2A6, CYP2C18, CYP2C8,
CYP2C9, CYP2D6, CYP2E1, CYP2J2, CYP4A11, CYP4A22, CYP4F2, CYP8B1, DPYS, EHHADH, ENTPD5, EPHX1, F11, F13B, F2, F5, F7, F9, FETUB, FGA, FGB, FGG, FGL1, FMO3, FMO5,
FTCD, G6PC1, GBP7, GCKR, GJB1, GLYAT, GLYATL1, GLYCTK, GNMT, GYS2, H6PD, HABP2, HAO1, HAO2, HGD, HGFAC, HNF4A, HP, HPD, HPN, HPR, HPX, HRG, HSD17B6, HYAL1,
INHBC, ITIH1, ITIH2, ITIH3, ITIH4, KNG1, MAOB, MASP2, MAT1A, MBL2, MLXIPL, MST1, MST1P2, MTARC2, MTND4P20, NR1H4, NR1I2, ORM1, ORM2, OTC, PAH, PCK1, PCK2, PCSK6, PGLYRP2,
PIPOX, PLA2G12B, PLG, PLGLB2, PON1, POR, PROC, PRODH2, RBP4, RBP5, RGN, RP11-903H12.5, RP4-608O15.3, RP5-966M1.6, SAA4, SEC16B, SELENOP, SEMA4G, SERPINA1, SERPINA11, SERPINA3, SERPINA4, SERPINA5, SERPINA7, SERPINC1,
SERPIND1, SERPINF2, SERPING1, SLC10A1, SLC22A1, SLC22A7, SLC25A47, SLC28A1, SLC2A2, SLC38A3, SLC39A14, SLCO1B1, SMLR1, TAT, TDO2, TF, TM4SF5, TMPRSS6, UGT1A4, UGT1A9, UGT2B10, UGT2B4, UGT2B7, UROC1, VTN

Gene set: Protein S deficiency
